Organism: Homo sapiens
Source: miEAA, NPInter mature

microRNAs (17):
- hsa-miR-6893-3p
- hsa-miR-655-3p
- hsa-miR-370-3p
- hsa-miR-139-3p
- hsa-miR-103a-2-5p
- hsa-miR-365b-3p
- hsa-miR-10a-3p
- hsa-miR-215-5p
- hsa-miR-192-3p
- hsa-miR-365a-3p
- hsa-miR-542-3p
- hsa-miR-339-5p
- hsa-miR-10b-3p
- hsa-miR-100-5p
- hsa-miR-346
- hsa-miR-532-3p
- hsa-miR-342-3p

microRNA set: AMDHD2
